# biliary tract disease

Organism: Danio rerio
Source: Alliance of Genome Resources disease annotations
Further genes annotated only to more specific terms: 460
Evidence codes: IEA electronic annotation

A hepatobiliary disease that is located in the biliary tract.

Associated genes (1):
- fgf2 (fibroblast growth factor 2): marker via orthology, IEA based on FGF2 (Hsa)

Identifier: DOID:9741
Synonyms: BILIARY TRACT ABNORMALITY; biliary tract diseases
Parent terms: is a hepatobiliary disease
Child terms with annotated genes: biliary tract benign neoplasm (179); gallbladder disease (110); cholelithiasis (19); bile duct disease (408)
